Organism: Mus musculus
Source: MSigDB 2026.2.Mm, BioCarta pathways

Members (8):
- Jak1 (Janus kinase 1)
- Jak2 (Janus kinase 2)
- Jak3 (Janus kinase 3)
- Mapk1 (mitogen-activated protein kinase 1)
- Mapk3 (mitogen-activated protein kinase 3)
- Mtor (mechanistic target of rapamycin kinase)
- Stat3 (signal transducer and activator of transcription 3)
- Tyk2 (tyrosine kinase 2)

Gene set: BIOCARTA_STAT3_PATHWAY
Stat3 Signaling Pathway
